Organism: Homo sapiens
Source: Human Phenotype Ontology gene annotations

Genes with this phenotype in their diseases (53):
- BRWD1 (bromodomain and WD repeat domain containing 1): Primary ciliary dyskinesia (ORPHA:244, very rare)
- CCDC39 (coiled-coil domain 39 molecular ruler complex subunit): Primary ciliary dyskinesia (ORPHA:244, very rare)
- CCDC40 (coiled-coil domain 40 molecular ruler complex subunit): Primary ciliary dyskinesia (ORPHA:244, very rare)
- CCNO (cyclin O): Primary ciliary dyskinesia (ORPHA:244, very rare)
- CFAP221 (cilia and flagella associated protein 221): Primary ciliary dyskinesia (ORPHA:244, very rare)
- CFAP298 (cilia and flagella associated protein 298): Primary ciliary dyskinesia (ORPHA:244, very rare)
- CFAP300 (cilia and flagella associated protein 300): Primary ciliary dyskinesia (ORPHA:244, very rare)
- CFAP74 (cilia and flagella associated protein 74): Primary ciliary dyskinesia (ORPHA:244, very rare)
- CLXN (calaxin): Primary ciliary dyskinesia (ORPHA:244, very rare)
- DAW1 (dynein assembly factor with WD repeats 1): Primary ciliary dyskinesia (ORPHA:244, very rare)
- DNAAF1 (dynein axonemal assembly factor 1): Primary ciliary dyskinesia (ORPHA:244, very rare)
- DNAAF11 (dynein axonemal assembly factor 11): Primary ciliary dyskinesia (ORPHA:244, very rare)
- DNAAF19 (dynein axonemal assembly factor 19): Primary ciliary dyskinesia (ORPHA:244, very rare)
- DNAAF2 (dynein axonemal assembly factor 2): Primary ciliary dyskinesia (ORPHA:244, very rare)
- DNAAF3 (dynein axonemal assembly factor 3): Primary ciliary dyskinesia (ORPHA:244, very rare)
- DNAAF4 (dynein axonemal assembly factor 4): Primary ciliary dyskinesia (ORPHA:244, very rare)
- DNAAF5 (dynein axonemal assembly factor 5): Primary ciliary dyskinesia (ORPHA:244, very rare)
- DNAAF6 (dynein axonemal assembly factor 6): Primary ciliary dyskinesia (ORPHA:244, very rare)
- DNAH1 (dynein axonemal heavy chain 1): Primary ciliary dyskinesia (ORPHA:244, very rare)
- DNAH11 (dynein axonemal heavy chain 11): Primary ciliary dyskinesia (ORPHA:244, very rare)
- DNAH5 (dynein axonemal heavy chain 5): Primary ciliary dyskinesia (ORPHA:244, very rare)
- DNAH7 (dynein axonemal heavy chain 7): Primary ciliary dyskinesia (ORPHA:244, very rare)
- DNAH9 (dynein axonemal heavy chain 9): Primary ciliary dyskinesia (ORPHA:244, very rare)
- DNAI1 (dynein axonemal intermediate chain 1): Primary ciliary dyskinesia (ORPHA:244, very rare)
- DNAI2 (dynein axonemal intermediate chain 2): Primary ciliary dyskinesia (ORPHA:244, very rare)
- DNAJB13 (DnaJ heat shock protein family (Hsp40) member B13): Primary ciliary dyskinesia (ORPHA:244, very rare)
- DNAL1 (dynein axonemal light chain 1): Primary ciliary dyskinesia (ORPHA:244, very rare)
- DRC1 (dynein regulatory complex subunit 1): Primary ciliary dyskinesia (ORPHA:244, very rare)
- DRC2 (dynein regulatory complex subunit 2): Primary ciliary dyskinesia (ORPHA:244, very rare)
- DRC4 (dynein regulatory complex subunit 4): Primary ciliary dyskinesia (ORPHA:244, very rare)
- FOXJ1 (forkhead box J1): Primary ciliary dyskinesia (ORPHA:244, very rare)
- GAS2L2 (growth arrest specific 2 like 2): Primary ciliary dyskinesia (ORPHA:244, very rare)
- HYDIN (HYDIN axonemal central pair apparatus protein): Primary ciliary dyskinesia (ORPHA:244, very rare)
- LRRC56 (leucine rich repeat containing 56): Primary ciliary dyskinesia (ORPHA:244, very rare)
- MCIDAS (multiciliate differentiation and DNA synthesis associated cell cycle protein): Primary ciliary dyskinesia (ORPHA:244, very rare)
- NEK10 (NIMA related kinase 10): Primary ciliary dyskinesia (ORPHA:244, very rare)
- NME5 (NME/NM23 family member 5): Primary ciliary dyskinesia (ORPHA:244, very rare)
- NME8 (NME/NM23 family member 8): Primary ciliary dyskinesia (ORPHA:244, very rare)
- ODAD1 (outer dynein arm docking complex subunit 1): Primary ciliary dyskinesia (ORPHA:244, very rare)
- ODAD2 (outer dynein arm docking complex subunit 2): Primary ciliary dyskinesia (ORPHA:244, very rare)
- ODAD3 (outer dynein arm docking complex subunit 3): Primary ciliary dyskinesia (ORPHA:244, very rare)
- ODAD4 (outer dynein arm docking complex subunit 4): Primary ciliary dyskinesia (ORPHA:244, very rare)
- OFD1 (OFD1 centriole and centriolar satellite protein): Primary ciliary dyskinesia (ORPHA:244, very rare)
- RPGR (retinitis pigmentosa GTPase regulator): Primary ciliary dyskinesia (ORPHA:244, very rare)
- RSPH1 (radial spoke head component 1): Primary ciliary dyskinesia (ORPHA:244, very rare)
- RSPH3 (radial spoke head 3): Primary ciliary dyskinesia (ORPHA:244, very rare)
- RSPH4A (radial spoke head component 4A): Primary ciliary dyskinesia (ORPHA:244, very rare)
- RSPH9 (radial spoke head component 9): Primary ciliary dyskinesia (ORPHA:244, very rare)
- SPAG1 (sperm associated antigen 1): Primary ciliary dyskinesia (ORPHA:244, very rare)
- SPEF2 (sperm flagellar and cilia associated 2): Primary ciliary dyskinesia (ORPHA:244, very rare)
- STK36 (serine/threonine kinase 36): Primary ciliary dyskinesia (ORPHA:244, very rare)
- TTC12 (tetratricopeptide repeat domain 12): Primary ciliary dyskinesia (ORPHA:244, very rare)
- ZMYND10 (zinc finger MYND-type containing 10): Primary ciliary dyskinesia (ORPHA:244, very rare)

Further genes annotated to more specific terms (6):
ACVR2B CIROZ KDM3B MMP21 SMOC1 SOX17

Phenotype: Abnormal inferior vena cava morphology
Any structural anomaly of the principal vein draining blood from the lower portion of the body.
Identifier: HP:0025576
Parent terms: is a Abnormal vena cava morphology
Child terms with annotated genes: Interrupted inferior vena cava with azygous continuation (7)
